Organism: Homo sapiens
Source: CellMarker 2.0
Tissue: Heart
Condition: normal

Marker genes (4):
- MYL7 (myosin light chain 7): experiment (PMID 34297940)
- NR2F2 (nuclear receptor subfamily 2 group F member 2): experiment (PMID 34297940)
- MYH6 (myosin heavy chain 6): experiment (PMID 34297940)
- KCNJ3 (potassium inwardly rectifying channel subfamily J member 3): experiment (PMID 34297940)

Cell type: Atrial cell, Heart
Papers: Expression dynamics of HAND1/2 in in vitro human cardiomyocyte differentiation. Stem cell reports 2021 (PMID 34297940)
